Signature: Immune_Allen10_106genes
Species: Homo sapiens
Database: GeneSigDB
Description: SuppTable 2a. Comparison of LCH Array Gene Expression to Previous Reports.  CD207Array (LCH Lesion CD207+ vs Skin Control CD207+) Langerhans cell histiocytosis (LCH) is a rare disease characterized by heterogeneous lesions containing CD207+ Langerhans cells (LCs) and lymphocytes that can arise in almost any tissue and cause significant morbidity and mortality. After decades of research, the cause of LCH remains speculative. Results from this study support a model of LCH pathogenesis in which lesions do not arise from epidermal LCs but from accumulation of bone marrow-derived immature myeloid dendritic cells that recruit activated lymphocytes.  Genes are categorized according to previous association with LCH by PubMed search and by significance of differential expression in LCH CD207+ cells compared to epidermal CD207+ cells.
Tissue: Immune
Study organism: Human
Platform: affy_U133Plus2
Source paper: PMID 20220088, SuppTable2a1

Genes (103):
- CD33 (CD33 molecule)
- TNF (tumor necrosis factor)
- FLT3LG (fms related receptor tyrosine kinase 3 ligand)
- FAS (Fas cell surface death receptor)
- CCR6 (C-C motif chemokine receptor 6)
- CD68 (CD68 molecule)
- CSF2 (colony stimulating factor 2)
- FSCN1 (fascin actin-bundling protein 1)
- TERT (telomerase reverse transcriptase)
- IFNG (interferon gamma)
- IL1A (interleukin 1 alpha)
- CCR7 (C-C motif chemokine receptor 7)
- JAG2 (jagged canonical Notch ligand 2)
- STAT1 (signal transducer and activator of transcription 1)
- CXCL14 (C-X-C motif chemokine ligand 14)
- JAG1 (jagged canonical Notch ligand 1)
- TP53 (tumor protein p53)
- SPP1 (secreted phosphoprotein 1)
- S100A7 (S100 calcium binding protein A7)
- CCR1 (C-C motif chemokine receptor 1)
- CCL2 (C-C motif chemokine ligand 2)
- IL6 (interleukin 6)
- CASP8 (caspase 8)
- PCNA (proliferating cell nuclear antigen)
- IL4 (interleukin 4)
- ICAM1 (intercellular adhesion molecule 1)
- SOCS3 (suppressor of cytokine signaling 3)
- CD2 (CD2 molecule)
- HOXB7 (homeobox B7)
- CCL3 (C-C motif chemokine ligand 3)
- CD209 (CD209 molecule)
- TNFRSF11B (TNF receptor superfamily member 11b)
- TLR4 (toll like receptor 4)
- CCL22 (C-C motif chemokine ligand 22)
- TLR2 (toll like receptor 2)
- CSF2RA (colony stimulating factor 2 receptor subunit alpha)
- CCL5 (C-C motif chemokine ligand 5)
- CD86 (CD86 molecule)
- IL17A (interleukin 17A)
- CD300LF (CD300 molecule like family member f)
- CTNNB1 (catenin beta 1)
- ITGA4 (integrin subunit alpha 4)
- MMP9 (matrix metallopeptidase 9)
- SIGLEC1 (sialic acid binding Ig like lectin 1)
- FASLG (Fas ligand)
- BAX (BCL2 associated X, apoptosis regulator)
- VNN1 (vanin 1)
- PERP (p53 apoptosis effector related to PMP22)
- MYC (MYC proto-oncogene, bHLH transcription factor)
- CD58 (CD58 molecule)
- FLT3 (fms related receptor tyrosine kinase 3)
- CD14 (CD14 molecule)
- CXCL8 (C-X-C motif chemokine ligand 8)
- NRP1 (neuropilin 1)
- CCL27 (C-C motif chemokine ligand 27)
- CXCL11 (C-X-C motif chemokine ligand 11)
- CD40 (CD40 molecule)
- ITGAM (integrin subunit alpha M)
- IL3 (interleukin 3)
- IL1R1 (interleukin 1 receptor type 1)
- CD83 (CD83 molecule)
- CDH1 (cadherin 1)
- CCL20 (C-C motif chemokine ligand 20)
- SMAD2 (SMAD family member 2)
- IL1B (interleukin 1 beta)
- CD1A (CD1a molecule)
- MDM2 (MDM2 proto-oncogene)
- CSF1 (colony stimulating factor 1)
- LAMP3 (lysosome associated membrane protein 3)
- ANPEP (alanyl aminopeptidase, membrane)
- IL22 (interleukin 22)
- SMAD3 (SMAD family member 3)
- HRAS (HRas proto-oncogene, GTPase)
- TNFSF11 (TNF superfamily member 11)
- S100A9 (S100 calcium binding protein A9)
- CCR2 (C-C motif chemokine receptor 2)
- IL2RA (interleukin 2 receptor subunit alpha)
- SELPLG (selectin P ligand)
- ITGAX (integrin subunit alpha X)
- CCL17 (C-C motif chemokine ligand 17)
- CCL4 (C-C motif chemokine ligand 4)
- MMP1 (matrix metallopeptidase 1)
- CD80 (CD80 molecule)
- CDKN1C (cyclin dependent kinase inhibitor 1C)
- TGFB1 (transforming growth factor beta 1)
- CD44 (CD44 molecule (IN blood group))
- FADD (Fas associated via death domain)
- BMP7 (bone morphogenetic protein 7)
- CD1D (CD1d molecule)
- DUSP4 (dual specificity phosphatase 4)
- IL2 (interleukin 2)
- S100A8 (S100 calcium binding protein A8)
- CD36 (CD36 molecule (CD36 blood group))
- CD207 (CD207 molecule)
- BCL2L1 (BCL2 like 1)
- SMYD3 (SET and MYND domain containing 3)
- JAK3 (Janus kinase 3)
- CEACAM6 (CEA cell adhesion molecule 6)
- CASP3 (caspase 3)
- MKI67 (marker of proliferation Ki-67)
- TIMP2 (TIMP metallopeptidase inhibitor 2)
- MMP12 (matrix metallopeptidase 12)
- IL10 (interleukin 10)
